Organism: Mus musculus
Source: miEAA, miRTarBase mature

microRNAs (1):
- mmu-miR-34b-5p

microRNA set: Gpr26
